Relations of Saccharomyces cerevisiae MCM7 in curated interaction databases, through Pathway Commons

MCM7 interacts with ADH1 (BioGRID) [PMID 25172955]; CAP1 (IntAct) [PMID 16429126]; CAP2 (IntAct) [PMID 16429126]; CCR4 (BioGRID) [PMID 29158339]; CDC21 (IntAct/BioGRID) [PMID 11694596, 12480933, 15723534, 17895243, 18662997, 18801730 and 15 more]; CDC45 (IntAct/BioGRID) [PMID 9315644, 15755447, 17018296, 21362622, 25313033, 25342810 and 6 more]; CDC6 (IntAct/BioGRID) [PMID 9159120, 9288745, 11121019, 11350163, 23851460, 28191893]; CDC7 (BioGRID) [PMID 10508166, 23549044]; CMD1 (IntAct) [PMID 16429126]; DBF4 (BioGRID) [PMID 19692334]; DEF1 (BioGRID) [PMID 25172955]; ENO2 (BioGRID) [PMID 25172955]; GID8 (BioGRID) [PMID 25172955]; IMD4 (IntAct) [PMID 16429126]; MCM10 (IntAct/BioGRID) [PMID 9154825, 10783164, 19064704, 26686640, 26719337, 28510759]; MCM2 (IntAct/BioGRID) [PMID 12480933, 16093348, 17895243, 19896182, 19910535, 23851460 and 4 more]; MCM3 (IntAct/BioGRID) [PMID 9315644, 12200430, 12480933, 16093348, 17895243, 18662997 and 13 more]; MCM5 (IntAct/BioGRID) [PMID 9315644, 12480933, 16429126, 17895243, 19106085, 19896182 and 8 more]; MCM6 (IntAct/BioGRID) [PMID 12480933, 17895243, 19896182, 19910535, 22421151, 23851460 and 5 more]; MLC1 (IntAct) [PMID 16429126]; MRC1 (BioGRID) [PMID 25870112]; NAB2 (BioGRID) [PMID 19840948]; ORC1 (IntAct/BioGRID) [PMID 22045335, 23851460, 28191893]; ORC2 (IntAct/BioGRID) [PMID 23851460, 28191893]; ORC3 (IntAct) [PMID 23851460].
MCM7 interacts with ORC4 (IntAct) [PMID 23851460]; ORC5 (IntAct) [PMID 23851460]; ORC6 (IntAct) [PMID 23851460]; PGK1 (BioGRID) [PMID 25172955]; PWP1 (IntAct) [PMID 16429126]; RAD53 (IntAct) [PMID 16429126]; RPS3 (BioGRID) [PMID 25172955]; RPS5 (BioGRID) [PMID 25172955]; SSA2 (IntAct/BioGRID) [PMID 19536198, 25172955]; TPI1 (BioGRID) [PMID 25172955].
MCM7 is in a complex with CDC21 (IntAct) [PMID 14681455, 15108800, 15928711]; MCM2 (IntAct) [PMID 14681455, 15108800, 15928711]; MCM3 (IntAct) [PMID 14681455, 15108800, 15928711]; MCM5 (IntAct) [PMID 14681455, 15108800, 15928711]; MCM6 (IntAct) [PMID 14681455, 15108800, 15928711].